Organism: Bos taurus
Source: Gene Ontology annotations
Aspect: biological process
Evidence codes: IEA electronic annotation; ISS sequence or structural similarity

Genes annotated directly (1):
- GABARAP (GABA type A receptor-associated protein): involved in, ISS; IEA

GO term: positive regulation of protein K48-linked ubiquitination
Any process that activates or increases the frequency, rate or extent of protein K48-linked ubiquitination.
Identifier: GO:1902524
Synonyms: positive regulation of protein K48-linked polyubiquitination; up regulation of protein K48-linked polyubiquitination; up regulation of protein K48-linked ubiquitination; up-regulation of protein K48-linked polyubiquitination; up-regulation of protein K48-linked ubiquitination; upregulation of protein K48-linked polyubiquitination
Parent terms: is a regulation of protein K48-linked ubiquitination; is a positive regulation of protein polyubiquitination
Regulates: positively regulates protein K48-linked ubiquitination
